# germ cell development

Organism: Macaca mulatta
Source: Gene Ontology annotations
Aspect: biological process
Evidence codes: IBA biological aspect of ancestor; IEA electronic annotation

The process whose specific outcome is the progression of an immature germ cell over time, from its formation to the mature structure (gamete). A germ cell is any reproductive cell in a multicellular organism.

Genes annotated directly: involved in, IEA (17):
DSP TDRD1 DND1 RARA GMCL1 NPR2 NANOS3 BOLL TDRD5 LOC100271729 A0A1D5RGM0 TCP11 DZIP1 RNF2 GMCL2 DAZL MOV10L1

Genes annotated directly: involved in, IBA (4):
- DDX4 (DEAD-box helicase 4)
- LOC713144
- STAU1 (staufen double-stranded RNA binding protein 1)
- STAU2 (staufen double-stranded RNA binding protein 2)

Further genes annotated to more specific terms (185):
TNP1 SEPTIN12 CFAP58 LOC107000561 ZMYND12 DNAH1 CCR6 TTLL5 IHO1 TSSK2 DRC7 CATSPERZ REC114 TSSK3 ADGB ACTL7A A0A5F7ZRD9 CCIN CHN2 ELSPBP1 SEMG2 DNHD1 AGFG1 PRM1 TSSK4
ZPBP BBOF1 SPEF2 TBC1D21 PDCL2 DNAH7 PTN ZFP57 CTCFL SLC26A3 DNAH3 CEP131 CFAP47 ING2 H2BC1 CATSPERB ZGLP1 PYGO1 ZAR1L YIF1B CFAP54 TRIP13 SPINK2 CHD5 ACRBP
CATSPERE CCDC62 TDRKH MOS RSPH6A CATSPER4 CEP57 PIWIL1 CCDC159 CABYR NANOS2 SEC23IP MARF1 A0A5F8AN13 CCER1 CCDC42 NPPC ROPN1B CCDC181 PLD6 ACTL9 CFAP20 MEIG1 DDX25 GARIN1A
ZAR1 BMPR1B ZDBF2 CFAP43 MEI4 PABPC4L ROPN1 MNS1 EDNRA SPPL2C IQCN RBM46 PIWIL2 SLC9A8 PFN4 TDRD7 KMT2D RSPH1 CYLC1 YTHDF2 SEPTIN14 F7GGJ1 A0A5F8AV76 ZMYND15 LSM14B
SPAG17 MEIOC DYDC1 TTC21A ADGRG2 FNDC8 HORMAD1 SPEM1 EFCAB9 SPATA16 NECTIN2 PRKACA KAT8 TNFAIP6 ARMC12 STK33 CFAP97D1 CFTR PABPC1L CCDC136 PCSK4 ROPN1L FAM9B CDYL LOC699789
TUBA8 PRMT7 PSME4 CCDC146 CFAP44 DNALI1 C7H14orf39 CTCF BRDT ZP3 ABHD2 PIWIL3 TSSK6 SPACA1 TTLL1 RFX2 CFAP157 ZPBP2 SYCP3 ZNF830 VPS13B TNP2 CFAP206 NANOS1 DNMT3L
GK2 WASHC5 CFAP61 KAT5 DRC9 CATSPER3 RAB24 TTC12 IQCF1 EPC1 CIMAP1C LRRC46 SUN5 CIMAP1D EDN1 PRM2 NME5 MDK TMPRSS12 FAM9C FNDC3A SOX30 GALNTL5 AGFG2 TPGS1
GABRB3 YTHDC2 ARMC2 TDRD6 VDAC3 FXR1 STRA8 CFAP65 DEFB1 ADAD2

Identifier: GO:0007281
Synonyms: germ-cell development
Parent terms: is a developmental process involved in reproduction; is a cellular process involved in reproduction in multicellular organism; is a cell development; part of gamete generation
Child terms with annotated genes: spermatid development (143); germ-line stem cell division (2); oogenesis (43); oocyte development (23); genomic imprinting (7)
